TUBB2B (Homo sapiens): relations recorded in MSigDB transcription factor motif sets

TUBB2B has its expression controlled by ATF2; ATF3; CREB1; GATA1; IL10; KLF12; LEF1; MAZ; MEIS1; MYOD1; NR3C1; REPIN1; SOX9; TCF3; TFAP4; TGIF1.